# Bardet-Biedl syndrome 16

Organism: Mus musculus
Source: Alliance of Genome Resources disease annotations
Evidence codes: IEA electronic annotation; TAS traceable author statement

A Bardet-Biedl syndrome that has material basis in homozygous or compound heterozygous mutations in the SDCCAG8 gene on chromosome 1q43.

Associated genes (1):
- Sdccag8 (serologically defined colon cancer antigen 8): implicated, TAS (Sdccag8<em1Lji>) PMID:35503560; TAS (Sdccag8<em2Lji>) PMID:35503560 | implicated via orthology, IEA based on SDCCAG8 (Hsa)

Identifier: DOID:0110138
Synonyms: BBS16
Parent terms: is a Bardet-Biedl syndrome
